# cytoplasmic vesicle membrane (GO:0030659)

Organism: Mus musculus
Source: miEAA, GO Annotations indirect mature

microRNAs (106):
mmu-let-7b-5p, mmu-miR-10a-5p, mmu-miR-10b-5p, mmu-miR-1187, mmu-miR-1192, mmu-miR-1195, mmu-miR-1198-5p, mmu-miR-124-3p, mmu-miR-1251-5p, mmu-miR-136-5p, mmu-miR-142a-5p, mmu-miR-149-5p, mmu-miR-15a-5p, mmu-miR-17-5p, mmu-miR-181a-5p, mmu-miR-184-3p, mmu-miR-1892, mmu-miR-1933-3p, mmu-miR-1943-5p, mmu-miR-19b-3p, mmu-miR-1b-5p, mmu-miR-216b-5p, mmu-miR-21a-3p, mmu-miR-22-3p, mmu-miR-223-3p,
mmu-miR-26a-5p, mmu-miR-297a-5p, mmu-miR-297b-3p, mmu-miR-297b-5p, mmu-miR-297c-5p, mmu-miR-298-5p, mmu-miR-29a-3p, mmu-miR-301b-3p, mmu-miR-3058-5p, mmu-miR-3064-3p, mmu-miR-3072-3p, mmu-miR-3082-5p, mmu-miR-3084-3p, mmu-miR-3089-5p, mmu-miR-3097-3p, mmu-miR-30e-5p, mmu-miR-3110-5p, mmu-miR-324-3p, mmu-miR-327, mmu-miR-329-3p, mmu-miR-339-5p, mmu-miR-340-5p, mmu-miR-342-3p, mmu-miR-344d-3p, mmu-miR-344e-3p,
mmu-miR-344f-3p, mmu-miR-3473d, mmu-miR-34b-5p, mmu-miR-34c-5p, mmu-miR-362-3p, mmu-miR-362-5p, mmu-miR-377-3p, mmu-miR-384-3p, mmu-miR-3966, mmu-miR-410-3p, mmu-miR-425-5p, mmu-miR-466a-3p, mmu-miR-466a-5p, mmu-miR-466b-3p, mmu-miR-466c-3p, mmu-miR-466d-3p, mmu-miR-466d-5p, mmu-miR-466e-3p, mmu-miR-466e-5p, mmu-miR-466f-3p, mmu-miR-466i-3p, mmu-miR-466i-5p, mmu-miR-466k, mmu-miR-466l-5p, mmu-miR-466m-3p,
mmu-miR-466n-3p, mmu-miR-466n-5p, mmu-miR-466o-3p, mmu-miR-466p-3p, mmu-miR-466p-5p, mmu-miR-467g, mmu-miR-495-3p, mmu-miR-511-3p, mmu-miR-5120, mmu-miR-5125, mmu-miR-541-5p, mmu-miR-568, mmu-miR-664-3p, mmu-miR-665-3p, mmu-miR-669m-3p, mmu-miR-674-5p, mmu-miR-692, mmu-miR-693-5p, mmu-miR-703, mmu-miR-706, mmu-miR-709, mmu-miR-717, mmu-miR-741-3p, mmu-miR-758-3p, mmu-miR-7a-1-3p,
mmu-miR-7a-2-3p, mmu-miR-7b-5p, mmu-miR-804, mmu-miR-876-5p, mmu-miR-883a-5p, mmu-miR-9-5p
